# PMC6548990 F4

Organism: Homo sapiens
Source: Enrichr library PFOCR Pathways 2023
Set type: genes read from a pathway figure of a published paper
Resource: https://pfocr.wikipathways.org/

Genes (16):
TLR3 CASP8 TRAF2 XIAP CYLD MLKL TRAF3 RELA TLR4 TANK TNF RIPK3 TAB2 RIPK1 MYD88 FADD

Study: PMC6548990
